# CENPBD1 (CENPB DNA-binding domain containing 1, pseudogene)

Organism: Homo sapiens
Source: ChEA3 tissue library, prostate
Content: genes co-expressed with the factor in samples of this tissue

Co-expressed genes (300):
EEF2KMT, POLDIP2, FKBP4, AK1, SNUPN, TUBBP5, ZDHHC4, RP11-27I1.4, FAM187A, MBLAC1, LIAT1, PIGBOS1, KCNE2, EMG1, MRPL46, ABCC6P1, RPP38, GCSHP5, RITA1, FAM86EP, NBEAP3, ADPRHL1, NOL12, EMC9, OVCA2,
SNAPC5, GOLGA2P8, BRD3OS, U47924.6, VMA12, TSTD3P, C14orf93, OR7E38P, RHOXF1P1, ANTXRL, RP11-111F5.5, RP11-104G3.2, ZNF883, RPL13, SPDYE12, IGHE, LAP3, CHRNA5, PUDP, USP10, NDUFV2P1, EIF2B2, SYNJ2BP-COX16, MPI, CENPBD2P,
TDH, MPDU1, ZNF57, FAHD1, ZNF778, CWC15, RP11-340E6.1, SRP54-AS1, SMIM10L2B, METTL1, BCRP2, SLC37A4, ADSL, CSAG2, SMIM10L2A, RP11-262H14.11, POLR1E, ISL2, RP11-611O2.3, FBP2, FAM86HP, WASHC2FP, EBPL, MISFA, HOXB7,
OGFOD2, TGFBR3L, TMEM191A, ANKRD20A17P, C6orf47, SLC25A1P5, ENHO, FTCDNL1, FAM86FP, ATG101, ZBTB45, GFER, FLVCR2, ZNF816-ZNF321P, SLC50A1, ZNF232, MRPS2, SCAMP1, FAM86JP, TUBA8, HSPA14, ESS2, TZMP1, SPNS1, SLC30A5,
C15orf61, YWHAE, GABARAP, RCL1, RP11-453E17.3, MRPL36, NUTF2, ZNF174, FADD, HAUS5, AC025335.1, ZNF205, CTD-2583A14.9, APRT, TCP10L, ZC3H10, NRN1L, PPP1R2, CISD3, RPL7L1, CCNQ, COQ9, FAM91A3P, NPM1P23, NEURL4,
PA2G4, CCL27, RP11-755J8.1, SEPHS2, BEND3P1, AC092835.2, EOLA1, CDIPTOSP, RP1-37E16.12, OR7E14P, TEN1, FAM86KP, TLCD1, CHMP6, PAIP2, CATSPERZ, HPR, RP3-511B24.5, RP3-461F17.3, NLE1, SMURF2P1, SRSF8, PTMAP4, DUXAP8, RP11-402G3.3,
RP11-848G14.2, CTD-2331H12.8, IMP3, MCAT, SLC25A51, RP11-343C2.9, TP53TG3D, NCOR1P1, ZNF747, AC093724.2, AP000304.12, HDDC3, GAPDHS, RP11-727A23.1, CSAG3, SPTLC1P1, AC011043.2, AC011841.1, FAM86B2, AP003419.11, RP11-756A22.7, RP11-214K3.25, DHRS4, BCRP7, ASPHD1,
NSUN5, LYPD8, DUS2, L3MBTL2, APEH, RP11-81A22.5, NAIF1, SRA1, MED11, MFAP3L, BPHL, MIPEPP3, RP3-370M22.8, SLC25A11, FAM187B2P, TUFM, ANKRD18EP, LA16C-60H5.7, MYG1, MRPS31P4, NABP2, KRTAP5-2, RP5-1028K7.3, ALG10, IDI2,
PCBP2, DEXI, ADAT1, RPL23AP52, PTCHD3P1, ESRRAP2, TSSK2, TCL1B, RP11-77K12.5, ITFG1, RP11-73B2.6, IFT70B, CDRT15, IFT70A, CTC-459F4.6, RP11-195F19.5, SULT1A2, RCC1L, PGP, DDX28, MED27, MDP1, AC016582.2, SFXN4, LA16C-306E5.2,
CTXN2, AC000095.12, RP11-529H20.3, PELO, KRT10-AS1, BCDIN3D, NKX6-2, TSGA13, RP11-15H20.8, TRPM2, CSPG4P5, LRFN1, ZNF689, RAB28P5, SMIM2, SMPDL3B, EID2, ACOT2, HSFY2, TSPAN33, RP11-215A19.2, LA16C-60G3.6, BRI3BP, TKFC, TMEM128,
GS1-600G8.4, SLC25A24P1, NME2P1, DNAJB12, TTI2, RPL23AP53, SNRNP25, ATE1OSP, RPS4XP16, NUDT7, ENPP7P2, MKRN3, FAM27D1, RP11-50E11.2, OR6E1P, ME1, PYY2, AP002884.2, RP11-65B7.2, RP11-343C2.7, RP11-98L5.5, BP-2189O9.2, LRRC37A15P, GSC, ZNF32,
PSMD7, C16orf46, UBE2Q2P6, Z97634.3, AGAP13P, RP11-586K12.13, RP1-152L7.5, KIAA1191, SULT1A3, LRFN2, NEIL2, ZCCHC18, RP11-551L14.8, RP4-614O4.11, CDRT15P1, AARSD1, ZFP92, RP11-536C10.12, RP11-123K3.4, TMEM97, DNLZ, TNFRSF10D, TBC1D26, ZNF404, RP11-403F21.4
